protein lipidation
Homo sapiens, Harmonizome dataset GO Biological Process Annotations 2025

The covalent attachment of lipid groups to an amino acid in a protein. (Gene Ontology, GO_0006497)

Link: http://amigo.geneontology.org/amigo/term/GO:0006497
Set type: biological process
Association: gene-biological process associations from curated gene annotations
Measurement: association by literature curation

Genes (26):
ALOX12B, ATG10, ATG16L1, ATG7, GLUL, PORCN, SELENOK, UGCG, ZDHHC1, ZDHHC12, ZDHHC14, ZDHHC15, ZDHHC16, ZDHHC17, ZDHHC18, ZDHHC2, ZDHHC20, ZDHHC21, ZDHHC22, ZDHHC23, ZDHHC3, ZDHHC5, ZDHHC6, ZDHHC7, ZDHHC8,
ZDHHC9
